# Chromosome 2 trisomy 2q

Organism: Homo sapiens
Source: Enrichr library Rare Diseases AutoRIF Gene Lists
Set type: genes associated with a disease
Resource: https://amp.pharm.mssm.edu/geneshot/

Genes (13):
INS, IDH1, OLAH, HOXD10, MBD5, HOXD13, EVX2, ADAM23, PTER, HOXD12, MTX2, SATB2, MDK
